# PMC3507642-1471-2164-13-355-S4.xlsx-direct AR-activation Cmpd30-DN-HUGO

Organism: Homo sapiens
Source: Enrichr library Rummagene signatures
Set type: gene sets mined from supplementary tables of open-access papers
Resource: https://rummagene.com/

Labelled down (191):
CYP51A1, EAF2, CREM, FLRT3, TAC1, ERP44, LNPEP, KHDRBS3, IQGAP2, DNAJA4, TRPC7, SAXO6, ATP6V0A2, THRB, PRKACB, CENPN, MAGOHB, G3BP2, ACADL, B3GALT2, RAD51C, PMEPA1, WWTR1, ST6GALNAC1, DLX2,
RELN, EYA1, KCTD9, RAB27A, HIPK2, FANCI, ARMC8, RFK, CENPF, ADRB1, GALNT7, CHN2, SLC2A3, MCM7, RPS24, SLC35B4, PLPP3, GDF11, FAS, MPHOSPH9, TK1, BTG3, LIMS1, LRATD1, SLC27A3,
MFAP3, PPM1H, HMGCR, TRMT6, CPNE8, ELOVL2, FREM1, GCFC2, PSMG1, SLC20A1, LIPG, TFPI, ACTR1A, ZBTB16, PMCH, NSD2, NR2F1, NPR3, SPTSSA, PRSS23, RHOBTB3, SRFBP1, ARAP2, TPD52, RFX6,
HHEX, PMAIP1, MTAP, TBC1D30, MAP9, CYB5B, CYB5A, FKBP1B, STEAP1, HGF, INSM1, FANCM, MCCC2, BAZ1A, RERE, CCDC50, PMCHL2, ENDOD1, DONSON, AFF3, DCAF6, CDCA2, PLOD2, ALDH1A1, PRKRIP1,
ABRACL, UNK, MCM8, LIN7A, LOX, ENTREP1, MMP10, TAF8, ACVR1C, PHF20L1, ROR1, SLC26A2, IFT140, CCDC88C, MSH6, EIF5B, ZWINT, IL7, TMTC2, PMCHL1, ASPH, KCNG3, SERAC1, PCNA, ABHD2,
ACSL3, SLK, SPRTN, RAD51AP1, AGTR1, MAD2L1, ELK4, FRK, PM20D2, DNASE2B, NRP1, NIPA2, GNB4, UBE2G2, TAFA1, FAM76B, LGI1, STYK1, LMNB1, YBX3, SLC39A8, PRPS1, TACC1, FKBP5, SEL1L,
STEAP1B, TMEM87A, MSI2, KCNS3, GPX3, TIA1, TMEM121B, NR0B1, FBN1, CDC42EP3, F2RL1, DHCR24, THBS1, EPDR1, IFRD1, GINS3, KCNH6, BMPR1B, MAP2, GMNN, CCDC86, SNRPA1, TMED5, GNAI1, SPOCK1,
STARD4, CENPO, FBXO9, CDC7, PDE3B, GOLIM4, NHSL1, DNAJC10, DDIAS, TUT7, SLC10A4, DCAF17, PTPRM, SLC2A14, MCM10, CCDC15

Study: PMC3507642
